# PMC7290055 F4

Organism: Homo sapiens
Source: Enrichr library PFOCR Pathways 2023
Set type: genes read from a pathway figure of a published paper
Resource: https://pfocr.wikipathways.org/

Genes (16):
- TRAF2 (TNF receptor associated factor 2)
- LTA (lymphotoxin alpha)
- IL10 (interleukin 10)
- EDAR (ectodysplasin A receptor)
- CYLD (CYLD lysine 63 deubiquitinase)
- LTB (lymphotoxin beta)
- ATM (ATM serine/threonine kinase)
- CAT (catalase)
- TRAF6 (TNF receptor associated factor 6)
- BIK (BCL2 interacting killer)
- BLNK (B cell linker)
- LAT (linker for activation of T cells)
- AGT (angiotensinogen)
- TIRAP (TIR domain containing adaptor protein)
- TRADD (TNFRSF1A associated via death domain)
- TRA (T cell receptor alpha locus)

Study: PMC7290055
